Organism: Homo sapiens
Source: DGIdb

Targets (11):
- ALDH1A1 (aldehyde dehydrogenase 1 family member A1): DTC
- ARSA (arylsulfatase A): DTC
- CYP2C9 (cytochrome P450 family 2 subfamily C member 9): DTC
- CYP3A4 (cytochrome P450 family 3 subfamily A member 4): DTC
- FEN1 (flap structure-specific endonuclease 1): DTC
- GFER (growth factor, augmenter of liver regeneration): DTC
- GPR35 (G protein-coupled receptor 35): DTC
- HIF1A (hypoxia inducible factor 1 subunit alpha): DTC
- HPGD (15-hydroxyprostaglandin dehydrogenase): DTC
- KDM4E (lysine demethylase 4E): DTC
- RECQL (RecQ like helicase): DTC

Compound: RO-410960
